Organism: Homo sapiens
Source: Comparative Toxicogenomics Database

Marker or mechanism genes (10):
- MT2A (metallothionein 2A): PMID 27122239
- IL19 (interleukin 19): PMID 24714768
- CST3 (cystatin C): PMID 32450046
- RETN (resistin): PMID 22421264
- GJA1 (gap junction protein alpha 1): PMID 32045570
- B2M (beta-2-microglobulin): PMID 37921072
- NGF (nerve growth factor): PMID 24244623
- SERPINA3 (serpin family A member 3): PMID 35635602
- AOC3 (amine oxidase copper containing 3): PMID 23154672
- LCN2 (lipocalin 2): PMID 24714768

Disease: Renal Insufficiency, Chronic
Identifier: MESH:D051436
